ZNF716 (zinc finger protein 716)
Homo sapiens, ChEA3 tissue library, muscle

Content: genes co-expressed with the factor in samples of this tissue

Co-expressed genes (300):
LYPD5, HERC2P5, HERC2P8, RP5-1000K24.2, DNAAF1, AC073065.3, ZBTB8B, SPINK9, NPFFR1, NIBAN3, CTC-281F24.3, CA5A, FAM221A, RP11-153I24.5, CYP4F8, RP11-307A17.2, EYS, FAM227A, RP11-153M7.3, TSLIG3C, GNRHR2, TSPAN10, KIR3DX1, C4orf36, HTN3,
XKR9, CFAP97D1, GOLGA6L22, POU2AF1, AGBL4, SLC6A20, DISP2, KIAA2012, ORC4, SLC35E3, CREG2, OR7D2, LINC02898, ADGRF1, PARP15, GALR1, PCDHA4, TMEM212, DDX25, SLC19A4P, CFAP54, RP11-10O17.1, MYT1L, SHC4, CCDC198,
CRYBB2P1, NANOG, KLRD1, SLC9A4, ZKSCAN3, SLC27A5, CYP27C1, ASB3, GLIPR1L2, AC008132.13, TCAF2, C2orf81, FTO, HTN1, NME7, BORCS8, MTCO1P25, SLFN12L, TBC1D8B, MORC4, MOBP, DNAH7, NOS2P3, OLA1P3, ANKRD30BP2,
GABRG3, SCIN, CHRNA7, ODF2L, KPNA5, EPPIN, SULT1B1, LRRC57, CDKL5, WDPCP, RP11-47I22.4, CCR4, RASEF, BLOC1S6, LDHAL6CP, MAB21L3, SH2D3A, ARHGAP42P4, RILPL2, EFCAB6, FAM228B, CYSLTR1, CCDC122, ADAM29, ZNF788P,
VSIG1, FAM241A, SACK1F, MIPOL1, TMEM45A, HTRA4, KIF6, FSIP2, LRRC74B, SPN, WDR17, ASTN2, TLR10, FRK, KCNV1, KYNU, ACBD7, TCTN1, SFXN2, FAM9B, ADAMTSL3, PPIAL4G, EFCAB3, GPR12, ZSCAN30,
IYD, ATP9B, NWD1, OR10C1, ZNF713, CCDC158, ZNF519, RP11-809N15.3, IDO2, GSTO2, ZNF670-ZNF695, SPATA6L, SPC25, REXO1L1P, GFOD2, SVOP, MGAT4C, MCF2L2, ZNF793, PPP5D1P, DCDC1, L2HGDH, CCDC30, HRG, POTEC,
RAD51D, AC008072.1, TOGARAM2, OR11A1, HCAR1, ANKRD36BP2, ZC3H11D, CFAP69, RP11-749H20.3, PIWIL1, HHLA1, TMEM192, AL023806.1, OR7E94P, SYCP1, ZNF471, HELB, RPAP2, KIAA1328, WHAMMP3, BCAS4, RP11-74M13.4, INTU, OPHN1, RP11-402K9.1,
PLA2G4D, PGM5P2, XRCC2, INO80C, CYB5R5, DNTTIP2, ZNF971P, CYP3A5, CCDC125, LCLAT1, C4BPB, GYG2P1, ARHGAP42P5, RP11-209M4.1, SLC26A8, ZNF347, SEMG2, PACRGL, TEX9, MTO1, HYDIN, OFCC1, MTRFR, ZDHHC15, MARVELD3,
RP11-526D8.7, METTL21A, AIPL1, GSG1, RP11-586D19.1, NOPCHAP1, C15orf40, CH17-13I23.1, HSD17B2, UNC80, MTCO3P39, SCART1, RP11-536C10.3, RP11-44F14.1, GFI1B, SFT2D2, AC009299.4, SSTR2, CALB1, RP11-286N22.8, CSMD3, AC005281.1, USP17L11, MROH2B, SKINT1L,
MTCO1P1, GRAMD4P3, OLA1P2, ZNF101, UGT8, SAG, CDC27P3, ANXA13, LY9, STK33, RDH16, VN1R7P, AP002962.1, SFTPB, FBXW10, SLCO1A2, OTOA, RP11-169L17.3, TCP10L3, CHST12, SRD5A1, CCDC169, CYP3A43, CD226, DZANK1,
WHAMMP2, ZNF665, RP13-130D24.1, UGT1A1, ANKRD20A3P, TMPRSS11BNL, SCLY, TBC1D32, MZB1, UGT2A1, ACSM2A, SLC28A2, ZNF726, WTIP, C1orf141, OR52A1, ZNF493, CTD-2542C24.2, ZNF26, REDIC1, CYP1A2, FBXO48, PON3, RP11-455G16.1, HINFP,
SPP2, CLN5, PCDH11Y, CYB5R4, CFAP221, ZNF506, KSR2, STK3, TMCO5A, STPG2, ABCA13, HLA-DQA1, C8orf34, CT476828.21, CT476828.5, PCDH11X, CDC27P1, MRPS17P1, C12orf76, CCDC144A, OR4A14P, IARS2P1, AL354828.1, PRSS27, TEX13C
